microRNA set: bile acid binding (GO:0032052)
Species: Mus musculus
Database: miEAA, GO Annotations indirect mature

microRNAs (4):
mmu-miR-188-5p, mmu-miR-448-5p, mmu-miR-3968, mmu-miR-694
